# CEACAM21

Organism: Homo sapiens
Source: Enrichr library BioPlex 2017
Set type: proteins that physically interact with the named protein or belong to its complex
Resource: http://bioplex.hms.harvard.edu/

Genes (33):
ABCB10, ABHD14A, ATR, CCDC51, CD276, CDON, CIP2A, CNTN1, DAG1, EFNB1, EPHA3, EPHA4, FAT4, FUT8, GAL, GOLGA5, ITFG1, ITIH2, KIDINS220, MET, OAF, PCDH20, PCDHGA11, PCDHGC3, PODXL2,
PTPRF, PTPRS, RYK, SDK2, SRC, TNFSF9, ULBP3, XPR1
